Experimental Organism Basal Cell Carcinoma
Homo sapiens, Enrichr library DisGeNET

Set type: genes associated with a disease
Resource: https://www.disgenet.org

Genes (281):
MMP3, CXCL12, MUL1, SLCO6A1, SOAT1, HBD, TGFB2, CDKN2A, BCL2, RUNX3, CD24, CRK, TP53BP1, PMS2, EGFR, EXOC2, UVRAG, LINC01193, PRKAB1, AS3MT, RGS22, GAP43, RARB, BMP2, PDGFRA,
PGF, SLC25A16, CCHCR1, CCNA2, DCN, AIMP2, PI3, BRAF, HLA-C, PRKAA2, CASP9, MIR143, DEFB4B, SMARCA4, DDX53, EDNRA, PTPN14, ZFHX4, IL2RA, ILK, GJA8, PFN1, ACKR3, RNF139, GPR42,
ROS1, GDF1, GREM1, MMP9, PTCH1, DEFB4A, CD44, FGF2, COL1A2, COL17A1, FN1, HGF, GLI1, MT-CO1, SHC3, ADRA2B, IL6, OGG1, AKT2, CD3E, PDGFA, TGM3, PIK3CG, VEGFA, FCGR1CP,
MTHFR, LGALS3, TNFRSF1B, SSTR4, PTGS2, CBLL2, FGFR3, IL2, VDR, RPE65, LCN2, HTR2A, CCN2, APOA1, CPOX, AHSA1, CIMAP1A, MPHOSPH6, ERCC2, XRCC3, MPZ, CCL5, IL10, CDX2, CYP2B6,
SHH, MIR205, TGFB1, ISG20, FOXE1, FAS, FST, BCC4, TLR1, ODF4, MICA, IGFBP2, GSTT1, GATA3, RASSF1, CKAP4, NQO1, ALK, NDUFA1, HIF1A, ERCC6, SUFU, IL23A, SOD2, FCGR1A,
UBAC2, LPAR2, STK11, MYCLP1, CREBBP, CCL2, PPP3CA, APOE, FOS, BAP1, MSI1, TGFB3, GLI3, S100A7, HAS3, STAT3, COX8A, TNKS2, ICAM1, HAL, HYAL3, HM13, MAP2K7, FLACC1, CSF2,
OCA2, TAC1, CXCL9, CDKN2B, FGFR2, S1PR3, MIR542, FOXM1, STAT1, FASLG, ATR, MCL1, ARC, XRCC1, MDM2, BAX, SFRP5, CYP2D6, TP53, GSTK1, CD68, GSTM1, ZACN, HRAS, SMO,
JUN, ADRA1A, COX5A, TP63, MTOR, PTCH2, AKT1, ATRN, DNAJA3, PIK3CB, SIRT3, CYP1A1, RNF19A, TGFBR2, IFNG, XRCC2, MMP11, PIK3CA, CCN1, GEM, SIAH1, MIR3196, IFNA1, TNF, GRAP2,
HPGDS, TSC1, MMP13, TEK, FGFR4, ERCC4, PARP1, CLPTM1L, COMP, RNH1, ASIP, MAPK1, GSTP1, MYCN, MIR375, CXCL8, KIR2DS3, BNC1, MAPK3, TYMP, TLR7, KIR3DL1, POMC, BRS3, SIRT2,
CYLD, PTGS1, SLC45A2, MRC1, WNT5A, IFI30, SOX9, CD38, PPT1, MAPK14, MC1R, BCC1, KLF14, PIK3CD, GLI2, IVL, ING2, PASD1, DST, IRF4, SETD2, TEX101, GLRX, CTLA4, CXCR4,
NOTCH1, CRABP1, TERT, DEFB1, POLDIP2, PRKAA1, CXCR3, POT1, IFNA13, SPATA19, GSTM3, BGN, CASP8, AR, MMP8, PRKN, CXCL10, LATS1, KRT5, COL11A2, MT-CO2, PLAGL1, CXCR6, PLAUR, CIMAP3,
GJA1, PPP1R13L, FLT1, KLF4, TYR, CD34
